# subgranular zone of rostral dentate gyrus

Organism: Homo sapiens
Source: Harmonizome dataset Allen Brain Atlas Prenatal Human Brain Tissue Gene Expression Profiles
Set type: tissue
Association: gene-tissue associations by differential expression of gene across tissues
Measurement: gene expression by microarray

High expression (1492):
SLC4A5, TAAR6, EPN2, PSG11, LIN52, LINC00470, ADAMTS17, EBI3, FIBCD1, SLC10A2, SSTR5, OR4K1, LASP1, GTF2IRD2P1, BNIPL, ZNF17, ACOT6, TMEM95, ESM1, MMGT1, LOC729839, ZNF585B, MYH6, KRABD5, LINC00652,
LOC646938, RTP2, OR1D2, ANKZF1, ATP5PF, KRTAP13-2, PCDHB9, ZNF812P, PRICKLE4, CNST, LINC02877, CSNK2A3, BAGE4, DNAAF5, TRPM8, MYBPC3, TLL1, SLC16A4, MMP16, KDM7A-DT, PTRH2, MSLN, KRT35, NALCN, ARIH1,
ZNF740, PAQR3, KLF16, PRDM8, OR51A7, TK2, ARMC2, WBP2, SPATA45, DUSP2, ANKRD28, OR7G2, ZXDA, CEP83-DT, SPATA31G1, NFYA, ZNF148, OR1L6, PTPRQ, CEMP1, MYRFL, STAB2, FGFBP2, KRTAP5-7, PRORSD1P,
PHACTR1, RUBCN, ST18, RNF2, VRK1, INSC, EPHA7, LIPE, MTHFSD, KTI12, D2HGDH, LENG9, SPMIP2, WDFY2, CD27-AS1, FLRT3, CHD6, PFN4, ZFPM2, TRIM31, HTR3D, LIM2, PIEZO1, ARMC8, ZNF564,
ZMYM5, MTA2, ORC2, CD3G, ASPRV1, ZNF594, STX16, ZNF829, ITLN2, COG6, PDE1C, RAB17, SBK2, NCBP2, NANOGNB, TTC39B, BRD8, LINC00997, SBSN, PERM1, CDK9, LITATS1, FUT5, AP3M2, ZNF7,
ZFAND6, TSPAN18, TTLL2, ZKSCAN8, RRM2, GJA10, ZNF433, NOCT, TMEM263, LINC01341, ZNF44, RPRD1B, FAT4, DUSP29, LIPC, RBM45, BCAR4, COX16, ALPP, QTMAN, TOR1AIP2, LIN28B, CSKMT, SEMA5A, ZSCAN30,
PAXIP1-AS2, TRANK1, COMMD3, EMX2, ZNF700, NDUFS5, MCTP1, LCLAT1, CCNT1, RTP4, ZNF271P, USH1C, ATP13A5, TMEM144, LMBRD2, LINC00615, SMYD4, MRPS5, PRORP, MYBPHL, POPDC2, TMPPE, RAB7B, RLIG1, HBS1L,
DMPK, PCDHB10, GTF2F2, MRPS18C, TRAPPC2B, CNOT2, WWTR1-AS1, SPATA31D1, SS18L2, WNT1, TMC1, GLRX, EVX2, CFAP36, LINC02912, TFE3, MSH4, PPDPFL, SEM1, LINC00588, TMEM196, PSMA6, MTMR8, CPLANE1, HLCS,
DND1, KIRREL3-AS3, CYP11B2, C8orf44, ZNF561, MIDN, C2orf76, MMP25, ETFBKMT, LINC01278, LINC01587, EGFEM1P, RPS6KA6, CBX3P2, LINC00602, ZFAT, ZNF134, FAM177B, REM2, PUS3, CNOT10, ZNF121, ZNF671, DEFB126, ATP13A3,
BPI, FAM216B, LOC100132005, ZNF2, EIF4E3, SEC14L3, HEMK1, SERPINB3, CHCHD1, DPY19L3, DNAJB7, JAG1, SAMD8, MRPL30, ATPSCKMT, IVL, GIN1, THEMIS, ST7-OT3, INO80D, LOC619427, TAF5L, LRAT, TSSK6, SLFN13,
SRP19, INTS7, SUSD6, SLC1A2, ZNF3, ADIPOR2, OR10V1, ZNF251, CLNK, MAEL, LINC01551, ABLIM3, HS2ST1, RNGTT, DCUN1D4, ASZ1, RNF146, KRABD4, SNRPD1, MRPS35, TBC1D3P5, PSMD14, H2AC11, ZNF835, DUS4L,
SUPT16H, FAAP20, DNAJC12, ANGEL2, CYP2R1, SCG3, FRMD7, MT1G, USP24, DOK4, SLIRP, LRRFIP1, LCA5L, NRN1L, MESTIT1, MED13L, PLGLB2, CBX3, USP32P1, TXNL1, MCU, AK9, EML5, OSCAR, TAS2R4,
PSMA3, NTMT2, HSPBAP1, PYM1, CXCR3, NME9, ADAMTS1, FAN1, ZBTB20, TPRXL, SPMIP3, ZNF177, IL6R, ALG10, KRT13, FCN1, DCUN1D1, BTNL2, EIF5A2, SGO2, LINS1, MT1B, GSAP, NRP2, TDRD9,
FLJ37035, USP47, RNPEPL1, ZNF112, COL19A1, SLC9B1, FYB2, RPP38-DT, MYL7, ERICH5, CST6, YTHDF3, NFIA, IGSF23, NOTUM, RPS25, FOXB2, PCBP3, TAS2R19, ZNF655, CRTC3, RAD52, ZNF79, GABRR1, GATAD2B,
NADK2, HSD11B1, DHX34, ZFX, LBP, CENPW, SLC2A7, MTERF1, ZNF513, SERPINB4, CLSTN2, LINGO2, SPATA25, SLC6A11, S100Z, DYNLT1, NUTM2F, HTATSF1, MRPL13, FAM204A, SILC1, LMAN1, EFHB, NEURL3, ABCC3,
TMED6, FBXL5, IL36RN, ZUP1, MEX3C, MTERF4, MYO7A, TTC7A, YWHAH-AS1, LGALS2, FKTN, GARIN1A, ZNF778, AASDH, SLC25A5-AS1, MYH3, ANXA13, SLC9B1P1, ARV1, CFAP44, FAM74A1, ERCC4, PCDH20, CYB5A, P2RX6,
TRIP11, DCC, ITK, TMEM186, VCF2, RERG, SLC25A51P1, SLC27A6, FGFR1, FAM76B, TRIM13, RMND1, UNG, RANBP10, PAGE4, SEC61B, IGSF10, DAZ1, STIM2, OR8S1, SLC13A1, MUC6, TARBP1, SPAG11B, CMAHP,
ZNF200, TSHZ1, ZSCAN26, ZNF699, ZNF215, CT47B1, HCFC2, TRIM39, UBXN8, CNN2, TRAPPC2, STT3A, WTAP, LOC283861, ZNF484, FSAF1, LINC00598, IFT57, ACYP2, KRTAP4-6, MPV17L, RLF, FAM178B, ZNF396, ZNF449,
CNPY2, NFIB, PCSK6, FAM117B, KRTAP11-1, GNPNAT1, CACNB4, ARSJ, SVBP, TPT1-AS1, SLA2, RPL17P50, FAM74A4, ZNF567, TAF9B, SORT1, HGSNAT, RPL7, PNPT1, ELAC1, REL, KRTAP19-4, RANBP6, ACSM1, FBP2,
ERICH4, ZNF649, PCBP1-AS1, PDE7A, MT1A, RIOX1, RNF8, ZNF615, NUCKS1, C1QTNF2, ABHD5, P2RX6P, LSM12, SYCP3, DPF3, ZNF445, KCTD19, TMBIM4, CCSER1, NDUFS5P2, ATF7, ZNF490, FREM2, FKBPL, CACNA2D4,
ESYT3, ZNRF3, CLEC9A, ZMAT4, TEX30, ZNF613, OR6B3, TBX19, MOB1B, DDO, SLC46A3, IFIT5, CELSR2, CACUL1, MTERF2, TRMT10C, TRAF3IP2-AS1, HAS2, KRTAP19-2, IQSEC3P3, GLI1, LINC00342, RNF217, ZNF92, NIFK,
TAS2R43, MRPS31, YTHDF2, RSAD2, DYRK3, TAPBPL, DAZL, MRPS22, SEMA3C, TRIM40, H2AB1, ZNF419, PIN4, MINAR1, SPO11, ZNF235, GKN2, SLFN5, PRY2, PPY2P, MT1L, PER2, ARL5B, TIMD4, COX6C,
FBXO33, SPATA16, CTSE, CCDC144NL, TRIM64EP, C11orf40, MT1F, IL26, YY2, CNEP1R1, ERVW-1, GALNT16, ZNF337, RSAD1, TSPAN9, XIAP, SSC4D, POLR3GL, OR4D9, NDUFB6, ZNF80, ADAMTS18, ADIRF, MOB2, CRIPT,
BTBD18, SLC13A5, POTEF, ENOX2, KERA, ARL10, LOC100127886, MSTN, ZC3H13, PDE3B, LSM8, DBF4B, THAP2, SRGAP3, URGCP, TXLNG, ZNF268, FAM151A, STX3, NR4A3, PLRG1, BTN2A1, TRAM1L1, SND1-IT1, FLYWCH1,
EPG5, DND1P2, GNPDA2, PPP1R15B, SF3B6, OASL, HLA-DRA, MT2A, IFT74, POLR3G, SOX9-AS1, UPP2, KCNH8, INTU, PLEKHA8, MSX2, PPY, IL20RB, GOLGB1, ZNF14, SPACA5, LOC100128361, SLC25A36, ZNF451, DNAJC27,
UGT2A3, TSPAN33, ABHD2, MYLK, FOXI2, MT1X, PTBP2, NETO1, HS3ST3B1, TPRKB, MRTO4, BBS5, MRPS17, PFDN2, NELL1, HTR3A, ZNF541, SLC9A5, SMIM11, SH2D6, CEP20, KNCN, NYAP2, CCN4, COG7,
OR8K5, ZNF202, LLPH, RNF180, SPIN3, NDUFS5P7, TMEM116, DPM3, ZNF222, ANAPC1P1, ZNF717, BPNT2, APH1B, C22orf23, ZNF599, GBE1, ZNF69, RSPO3, F5, MTREX, USPL1, KLHL9, MAGEB2, LYST, KCTD18,
ING3, PHKG1, ZBTB24, FGD4, MT1E, CBR4, CALCB, ZNF658, LOC401021, RMI1, FREM1, CATSPER4, MRPL32, UHMK1, ODF1, CTNNA3, ALX1, TSPO2, WASHC5, WNT2, GSTA1, ERLIN1, GOLGA8A, CERS3, VWA5A,
FREY1, JMY, POSTN, KNG1, USP29, NADSYN1, LAIR1, RIMOC1, LYN, TMPRSS11F, ZNF350, LINC02875, LOC390760, LINC01260, IFI6, MT1M, CCNH, CYP2U1, EPCIP-AS1, LOC642943, TIPE3, EMX2OS, AUTS2, PSMB1, LINC00921,
TAS2R10, ZNF250, GRIK2, TEFM, ZNF619, RAB11FIP2, CLSPN, H4C3, ADAM12, USP44, CALCA, LOC100129831, ASTE1, ZC2HC1B, ZSCAN31, DNAJC18, HEY2, PGCKA1, AMZ2P1, KCNAB2, OSBPL11, TRIM43, LOC100287049, FZD3, HEXIM2,
CES4A, ANK3, KLHL31, LOC90834, MLH1, POP1, DNAAF11, KCNJ6, PVR, CRYGS, ABCA11P, SLC22A16, SRPX, RAB3D, BTN2A2, ALDH3A2, MNAT1, RSPO2, ANTXR2, CTLA4, KCNMB4, CD96, RBL1, EPHB3, CEACAM1,
C9orf85, ZNF302, MRPS33, RNF150, ZNF560, LINC01346, CLDN3, MTNAP1, EVI2B, CLPTM1L, RFX3, SPX, CAPRIN2, NAA25, PPM1D, OR2AK2, ZFP82, ZNF804A, ATP9B, PXDNL, NEUROD1, PNLIPRP2, FGL2, ZNF782, PIGY,
RNF43, ZNF586, DCLRE1A, DUOX2, KHDC1, NBN, SLC26A6, ECE1, FBXW10, EIF4E1B, FGF9, GLRA3, ACP3, G6PC1, ZNF597, MTF1, INTS6, PTGR2, CDK13, MPO, PCYT1A, NHLRC3, BAAT, CDK15, FAM8A1,
ADAT2, FLJ42393, MYCL, ROCK2, IL11, TWF1, OTUD3, PIN4P1, NAE1, CARINH, ZBTB8B, PARP8, LINC00977, ANKRD13A, LINC01590, STX6, MASP2, ARL3, CLCN3, RAD23B, ETFB, PHF7, CCDC34, EPHA4, TMEM192,
TMEM238, NSD1, WDR90, GFOD1, SOHLH2, CAPN9, SLC35A1, EAPP, FAM227B, IL13RA2, ABHD12B, SMPD2, ZNF527, RBBP6, SH2D4A, ZNF280B, ELOVL5, CASP8AP2, TTC21B, S100A3, ALG5, PPP1R13L, RIOK2, RBM27, LOC100133299,
PICSAR, TTC21A, SPATA22, SPART-AS1, ZNF432, PKP2, GSTA3, LINC01560, NMD3, MARCHF4, WDR89, POLR2K, SERF2, NOX5, ANKRD49, PHTF1, ZNF625, TMEM33, GOLGA5, CHMP4C, TOX4, MYH7, RHBDF1, GPR52, CLHC1,
CATSPERT, FXYD2, HS3ST3A1, KLF12, BSN, SLF1, KLC3, PRH1, SEMA7A, RBM12, MSX2P1, CCDC85A, PRUNE1, LTBP2, PCDHB8, TCEAL9, ZDHHC21, DDIT4L, NEUROG2, ZSWIM1, MTARC1, ETHE1, PAFAH2, TOGARAM1, ARHGAP5,
DFFB, RBBP4, DOCK8, WBP4, SH3TC2, DENND4A, TESPA1, UBR1, PROX1, RELL1, LRRC46, LEF1, NRP1, ZNF32, SSR4P1, CCP110, PWWP2A, TCHH, ITGAM, ZNF280A, STXBP4, CMTR2, OR6Q1, MGC39545, DRC10,
VPS37A, NRG3, CAVIN4, SPMAP1, SLC35A3, LCMT2, GATA2, PUS1, CD3D, DNM2, EN2, SIRT5, IFT80, CD55, TEX10, ZCCHC10, SH2D1A, FBXO11, PIK3C3, FAM120C, MVB12B, SH3BGR, DDX10P2, BMS1P2, NBR2,
CHRNA9, ZNF45, TXNDC9, TMCO4, AHNAK, EIF1AX, EFNA1, HOXB13, SKOR1, ZNF506, ZNF211, ZNF669, LTV1, KRR1, MTERF3, MAP1LC3C, ALPK1, NDUFAF4, PKD1L2, PEX11B, AGBL3, MIDEAS, CRLS1, STIM1, ARID2,
ZNF257, C22orf39, TMA16, CCDC126, PYGO2, IFT70A, SEC22A, MAIP1, DGCR8, WDR75, MEIS3, NRG4, ZNF84, H3C3, NR2E3, CEP70, UCMA, FAM218A, ONECUT2, ABITRAM, PRMT9, CHMP2B, CCNK, PTBP3, C16orf89,
NAALADL2, CRYAB, MRS2, LRRTM2, TRIM64B, DYNLT2B, DNAJC2, CCDC89, GGACT, KCNIP4, ATG12, ZDHHC17, HMGXB3, COA4, ALB, SLC24A2, ZBED8, ZNF260, ZNF10, ZBTB46, MICU1, GPBP1, ALG10B, TXNDC17, PDE1A,
PROCA1, LINC00654, WDR12, SLC44A5, PTPRG, TSLIG3A, DCLK3, IFT81, C1R, ARPC3, CENPT, ADCY10, BCL10, LOC646719, ZNF300P1, SULF2, NOP58, ZNF175, PCSK5, RPL17, MTRF1, COPS4, NEUROD4, MLKL, TMED7,
SLC22A4, ZNF331, RAP1B, ZNF766, PTPN4, SBSPON, PIAS2, NORAD, MSMB, C2CD3, USP16, C21orf91, TXLNGY, SERPINC1, RBM46, SPAG16, C12orf60, MAGEB4, SNX2, LOC199882, ZFP2, PPOX, AADAC, ZC3H11D, CEL,
SUPT7L, ZCCHC7, RNLS, UBAP2L, SRGAP2, PRG2, FEM1A, RASAL3, GPR18, ERICH2, N4BP2L2, RPS27A, ATR, PHYHIP, CCDC15, TOM1, WDR5B, TIMM10, TRIM26, GNLY, ZC3H7B, STEAP3, EFHD1, FAM76A, FGD6,
LOC100287728, CA8, DSCC1, RPGR, CASC2, UBXN10, LSM3, LOC100130357, RWDD4, ZSCAN20, RASEF, TIGD3, GJB2, TIMM21, OR9Q2, RPL34, LRRC23, MRPL36, ATG3, TRIM24, ERP27, HCG4, C1orf35, ANKRD44, CCDC144A,
CPE, SPECC1, LGALS16, CDH10, MT1H, LOC100132705, CAPN5, SYAP1, WDFY4, RPL13AP20, SPAG8, HOXD3, TMEM217, FAM161B, ZBTB35, HMCN1, TRPS1, UBE2W, LINC01554, DNAJC25-GNG10, UBA6, APLF, ZBTB11, CARTPT, REN,
PEX11A, GSTA2, NPL, NCKAP5, NDP, C19orf18, JPX, CAPZA1, SNHG10, MGC16025, SLC24A4, PFKFB3, RRP15, KDM4C, BLOC1S5, PUM3, PCDHB17P, GPD2, RNF111, LDB3, SPANXA2-OT1, C4orf36, SENP1, CSRNP1, TRPC6,
SLC25A34, SNRPEP4, AFG3L1P, KLHL2, TMEM254, FSIP1, IQCK, BOK, CFAP161, SMU1, LOC171391, NFE2L3P2, CXXC5, CLEC18B, ACER2, ZNF285, MFAP3L, VPS36, LINC03122, ACSBG2, DCAF16, RHBDD1, NUCB2, PTPN21, GSPT2,
MROH3P, RHCG, TBC1D23, ARHGEF37, ARRDC3, LOC399900, TAS2R31, DUSP7, TERF1, KCTD16, PPIL1, LOC644006, SH3RF3-AS1, ZNF680, ODR4, PXMP4, FTO, IL19, NAP1L1, TRIM14, PRDM10-DT, ABCC4, SSR1, CNDP2, DBT,
NPFF, ZNF596, KATNAL2, ZNF25, CSE1L, SPICE1, EP400, RINT1, ANGPTL8, POLR1F, MUC4, ZNF460, TAFAZZIN, CA10, GCNT4, YIF1B, DMRT3, TTC1, CFAP97, ZNF347, ZBTB43, NECTIN1, DPY19L1P1, ONECUT3, PRDM7,
IFT70B, LRRIQ1, PTPN12, FN3K, NYAP1, FAT2, TRAPPC9, GALNT15, KRTAP19-5, UCHL3, ACTR6, SCP2, METTL22, PPP1R9A, LOC100131289, SNX18, H3-3A, TXN2, ZNF12, ALPL, SLC45A4, TMEM87A, KRT71, RRAS2, RHOBTB3,
YPEL5, ALS2, BIVM, F8, ZNF570, MUC17, CACYBP, CTNNB1, BRDT, AKAP4, SNRPB2, ENPP6, TMEM237, TPPP2, NDST4, CEP350, TBC1D8, TRMT10B, RPS12, FGF2, ATAD2B, GAS1, PPP2R3A, ORC3, CELF5,
BLOC1S1, SPART, TGM1, PRR5L, TENT2, SLFN11, PIRT, HCLS1, JRKL, SMKR1, FAM167A-AS1, ZBED1, NHS, THNSL1, TLL2, GMCL2, DNAH14, DNTTIP2, GNAO1-AS1, SNX30, USP15, HTR2C, HES5, HPF1, LINC00619,
ATG5, ZNF214, THRAP3, KIAA1958, GLCE, AP5M1, ZNF26, OTUD1, ORMDL1, DEMA1, CD226, RABIF, SAYSD1, METTL21A, TLNRD1, DNASE1L1, SRSF3, ZNF354B, NANOS2, URI1, ASAP3, GRIN2A, PER3, NEBL, NYX,
IFT56, OTOR, CRACR2A, OXSM, TMEM80, ZNF697, LINC00687, NPTXR, C1QTNF12, POT1, ACCS, PUS7L, LOC100287015, SFRP2, NCMAP, TTC32, ANKFY1, FASTKD3, PRKRIP1, PURG, FSCN3, PRPF40A, ZNF768, MORN2, TAF12,
ZNF780A, RIMBP3, ANAPC13, ZNF391, MRNIP, TSBP1, SLC25A52, TMCO1, THADA, LIAT1, RTRAF, TMIGD1, HCCS, MICALL2, C22orf15, YPEL4, SCAI, DENND10, LOXHD1, RRN3P2, ZNF75D, PTGFRN, PLS1, ADGRV1, IRS1,
CLDN4, VPS29, TTC8, MITD1, ZNF611, HSPA14, TRIM33, ZNF749, RUFY3, XRCC4, TSPAN19, RPL11, TOP2B, AOPEP, LEMD1, ALKBH8, GSTA5, PAQR4, SPOPL, PPP4R3B, TMEM41A, OR52B4, RFC1, RBM41, GLDC,
HIGD1C, SRSF12, XRCC5, LOC100132356, MDS2, MAT1A, SHPRH, COPA, LOC389831, CFAP70, PLPP6, DNAL1, LOC646890, YME1L1, HNRNPH2, ZNF30, TCL1B, CCDC66, SLC2A11, MFAP3, MYCBP, ARMC10P1, CSNK2A1, GIPC1, LRRC34,
NFE2L3, NOX1, BEND5, GABRA2, RPLP2, KPNA4, CBFA2T2, ZNF436, ZC3H12B, SCAMP1-AS1, DNMT3B, FAM111B, NUDCD1, SLC25A20, CYP7B1, TCTN1, C1QTNF6

Low expression (138):
- LINC02870 (long independently transcribed non-coding RNA 2870)
- CALHM3 (calcium homeostasis modulator 3)
- CD19 (CD19 molecule)
- SP6 (Sp6 transcription factor)
- TBX5 (T-box transcription factor 5)
- EMILIN1 (elastin microfibril interfacer 1)
- PLXND1 (plexin D1)
- ABCG8 (ATP binding cassette subfamily G member 8)
- PTH2 (parathyroid hormone 2)
- CD27 (CD27 molecule)
- RBM33 (RNA binding motif protein 33)
- CCN5 (cellular communication network factor 5)
- ZNF707 (zinc finger protein 707)
- NT5E (5'-nucleotidase ecto)
- POU3F1 (POU class 3 homeobox 1)
- ANKRD40CL (ANKRD40 C-terminal like)
- PHOSPHO1 (phosphoethanolamine/phosphocholine phosphatase 1)
- FOXD1 (forkhead box D1)
- SPOUT1 (SPOUT domain containing methyltransferase 1)
- ITFG2 (integrin alpha FG-GAP repeat containing 2)
- TMEM71 (transmembrane protein 71)
- CFP (complement factor properdin)
- ATP4A (ATPase H+/K+ transporting subunit alpha)
- RNF168 (ring finger protein 168)
- ERCC2 (ERCC excision repair 2, TFIIH core complex helicase subunit)
- GFER (growth factor, augmenter of liver regeneration)
- IRF5 (interferon regulatory factor 5)
- LOC441528
- CSNK1G2 (casein kinase 1 gamma 2)
- FGF1 (fibroblast growth factor 1)
- GPR25 (G protein-coupled receptor 25)
- PRKCG (protein kinase C gamma)
- CCR5 (C-C motif chemokine receptor 5)
- PATL1 (PAT1 homolog 1, processing body mRNA decay factor)
- ABCC12 (ATP binding cassette subfamily C member 12)
- HCAR1 (hydroxycarboxylic acid receptor 1)
- KLHDC7B (kelch domain containing 7B)
- WDR41 (WD repeat domain 41)
- TCP10L3 (t-complex 10 like 3 (pseudogene))
- ZNF366 (zinc finger protein 366)
- FUT3 (fucosyltransferase 3 (Lewis blood group))
- SLC43A1 (solute carrier family 43 member 1)
- FBXL6 (F-box and leucine rich repeat protein 6)
- PRB4 (proline rich protein BstNI subfamily 4)
- WNT2B (Wnt family member 2B)
- ARHGAP4 (Rho GTPase activating protein 4)
- ARFRP1 (ARF related protein 1)
- PLEKHF1 (pleckstrin homology and FYVE domain containing 1)
- FOXI3 (forkhead box I3)
- CYB5R2 (cytochrome b5 reductase 2)
- TRPM2 (transient receptor potential cation channel subfamily M member 2)
- KRT1 (keratin 1)
- CLDN7 (claudin 7)
- CCND1 (cyclin D1)
- TMC4 (transmembrane channel like 4)
- AP1B1 (adaptor related protein complex 1 subunit beta 1)
- HMGCS2 (3-hydroxy-3-methylglutaryl-CoA synthase 2)
- TUBA3D (tubulin alpha 3d)
- RIN3 (Ras and Rab interactor 3)
- PGA3 (pepsinogen A3)
- RASSF5 (Ras association domain family member 5)
- C4A (complement C4A (Chido/Rodgers blood group))
- SPON2 (spondin 2)
- NKX2-8 (NK2 homeobox 8)
- SBF1 (SET binding factor 1)
- TSNARE1 (t-SNARE domain containing 1)
- SOCS3 (suppressor of cytokine signaling 3)
- TEDC1 (tubulin epsilon and delta complex 1)
- APCS (amyloid P component, serum)
- LOC284009 (uncharacterized LOC284009)
- PARD6G-AS1 (PARD6G antisense RNA 1)
- GUCA2A (guanylate cyclase activator 2A)
- CCL21 (C-C motif chemokine ligand 21)
- ANKRD20A5P (ankyrin repeat domain 20 family member A5, pseudogene)
- TNS2 (tensin 2)
- NCAPH2 (non-SMC condensin II complex subunit H2)
- MIR4435-2HG (MIR4435-2 host gene)
- ATL2 (atlastin GTPase 2)
- KRTAP19-1 (keratin associated protein 19-1)
- IZUMO1R (IZUMO1 receptor, JUNO)
- ADGRA2 (adhesion G protein-coupled receptor A2)
- LOC100129104
- SBK1 (SH3 domain binding kinase 1)
- OR7C2 (olfactory receptor family 7 subfamily C member 2)
- DMWD (DM1 locus, WD repeat containing)
- PSORS1C1 (psoriasis susceptibility 1 candidate 1)
- PCED1A (PC-esterase domain containing 1A)
- WFS1 (wolframin ER transmembrane glycoprotein)
- FRZB (frizzled related protein)
- MAS1L (MAS1 proto-oncogene like, G protein-coupled receptor)
- NSUN2 (NOP2/Sun RNA methyltransferase 2)
- TYSND1 (trypsin like peroxisomal matrix peptidase 1)
- GORASP1 (golgi reassembly stacking protein 1)
- RNASE13 (ribonuclease A family member 13 (inactive))
- KLK3 (kallikrein related peptidase 3)
- FCER1G (Fc epsilon receptor Ig)
- POFUT4 (protein O-fucosyltransferase 4)
- LINC01312 (long independently transcribed non-coding RNA 1312)
- DAB2 (DAB adaptor protein 2)
- GNG13 (G protein subunit gamma 13)
- ODAD3 (outer dynein arm docking complex subunit 3)
- TBC1D20 (TBC1 domain family member 20)
- PFKL (phosphofructokinase, liver type)
- C7 (complement C7)
- NUMBL (NUMB like endocytic adaptor protein)
- ATP10B (ATPase phospholipid transporting 10B (putative))
- ZYX (zyxin)
- CLIC2 (CLIC family member 2)
- BPIFA3 (BPI fold containing family A member 3)
- CRIP1 (cysteine rich protein 1)
- UGT2B10 (UDP glucuronosyltransferase family 2 member B10)
- LINC00260 (long independently transcribed non-coding RNA 260)
- PRPH (peripherin)
- PRRG3 (proline rich and Gla domain 3)
- PDK2 (pyruvate dehydrogenase kinase 2)
- CD53 (CD53 molecule)
- OR6X1 (olfactory receptor family 6 subfamily X member 1)
- LOC100268168
- SDK2 (sidekick cell adhesion molecule 2)
- COX6A1 (cytochrome c oxidase subunit 6A1)
- KLC4 (kinesin light chain 4)
- EIF3B (eukaryotic translation initiation factor 3 subunit B)
- NPW (neuropeptide W)
- TBC1D2 (TBC1 domain family member 2)
- RTBDN (retbindin)
- MEGF6 (multiple EGF like domains 6)
- VHRT (ventricular heart development associated lncRNA)
- DIRC1 (disrupted in renal carcinoma 1)
- SLCO1B7 (solute carrier organic anion transporter family member 1B7 (putative))
- KCTD21 (potassium channel tetramerization domain containing 21)
- NSUN4 (NOP2/Sun RNA methyltransferase 4)
- SEBOX (SEBOX homeobox)
- OR51G2 (olfactory receptor family 51 subfamily G member 2)
- PRRG4 (proline rich and Gla domain 4)
- OR4C15 (olfactory receptor family 4 subfamily C member 15)
- PTCRA (pre T cell antigen receptor alpha)
- SGTA (small glutamine rich tetratricopeptide repeat co-chaperone alpha)
- NCR3 (natural cytotoxicity triggering receptor 3)
